# 4-aminobutyrate:2-oxoglutarate transaminase activity

Organism: Macaca mulatta
Source: Gene Ontology annotations
Aspect: molecular function
Evidence codes: IEA electronic annotation

Catalysis of the reaction: 2-oxoglutarate + 4-aminobutanoate = L-glutamate + succinate semialdehyde.

Genes annotated directly (1):
- ABAT (4-aminobutyrate aminotransferase): enables, IEA

Identifier: GO:0034386
Parent terms: is a transaminase activity
